Organism: Rattus norvegicus
Source: miEAA, GO Annotations indirect mature

microRNAs (3):
rno-miR-378a-3p, rno-miR-146a-5p, rno-miR-29a-3p

microRNA set: sebaceous gland development (GO:0048733)
